Disease: Primary Myelofibrosis
Species: Homo sapiens
Database: Comparative Toxicogenomics Database
Identifier: MESH:D055728

Marker or mechanism genes (5):
- CALR (calreticulin): OMIM 254450
- EZH2 (enhancer of zeste 2 polycomb repressive complex 2 subunit): PMID 20601953
- JAK2 (Janus kinase 2): PMID 15781101, 15858187, 16951397, 19154659, 19287382
- MPL (MPL proto-oncogene, thrombopoietin receptor): OMIM 254450
- SH2B3 (SH2B adaptor protein 3): OMIM 254450
